voltage-gated monoatomic cation channel activity
Danio rerio, Gene Ontology annotations

Enables the transmembrane transfer of a cation by a voltage-gated channel. A cation is a positively charged ion. A voltage-gated channel is a channel whose open state is dependent on the voltage across the membrane in which it is embedded.

Identifier: GO:0022843
Parent terms: is a voltage-gated monoatomic ion channel activity; is a monoatomic cation channel activity
Child terms with annotated genes: voltage-gated calcium channel activity (38); voltage-gated potassium channel activity (94); voltage-gated proton channel activity (2)
Aspect: molecular function
Evidence codes: IEA electronic annotation

Genes annotated directly (2):
- kcnq1.2 (potassium voltage-gated channel, KQT-like subfamily, member 1.2): enables, IEA
- kcnq1.1 (potassium voltage-gated channel subfamily Q member 1, tandem duplicate 1): enables, IEA

Further genes annotated to more specific terms (131):
kcnh1a, cachd1, kcnj15, kcnh3, cacna1fb, snap25b, kcna10a, abcc9, kcnd1, cacna1ba, kcnv1, kcna5, kcnb1, cacng7a, kcnj1a.6, kcnk20, kcnab1b, kcnj16a, kcnj1a.2, kcnv2b, si:dkey-43k4.5, kcnq4, kcnj4, cngk, kcnq2b,
kcnj1a.4, kcna2a, kcna1a, kcna10b, cacna1ea, hcn4l, kcnj12a, pkd2, kcnh8, si:ch73-334d15.4, cacna1ha, cacna1fa, kcng2, kcnab2a, cacna1db, cacng4b, kcnj19a, kcnj19b, kcnh2b, cacnb3a, kcnv2a, hcn4, kcnj2b, cacng1b, kcnk3b,
cacnb1, hcn2b, kcna7, cacng8a, kcnj3b, kcnk6, kcng4b, kcng4a, cacna2d3a, kcnj12b, cacna1aa, kcnb2b, cacna1da, tmc2a, kcnd3, kcng3, cacnb2b, kcnq2a, kcnq5a, kcnk9, hcn3, cacna1ib, cacng2b, kcnj3a, tmc2b,
cacna1hb, kcnh5b, si:rp71-39b20.4, kcnh7b, cacna1g, cacng8b, cacnb3b, cacng5a, kcnk10b, kcnb2a, cacna1sa, kcna3b, kcnc3a, kcnj14, kcnj20, cacna2d2b, kcnab1a, kcnj5, kcnh1b, hcn1, kcnk3a, kcnj6, kcnj9, kcnh7a, kcnd2,
hcnl1, kcnab2b, kcnh4b, kcnq3, kcnc3b, kcnj10a, hvcn1, cacna1bb, snap25a, kcnf1b, cacng3b, kcna2b, cacng6b, kcnj10b, kcnq5b, kcnh2a, cacna1ab, tmc1, cacna1eb, kcnc1b, cacna1c, kcna3a, cacnb2a, kcna1b, cacna1ia,
kcnj1a.1, kcnk12l, kcnj1a.3, kcna4, kcne4, kcnk1b
